Organism: Mus musculus
Source: miEAA, miRWalk GO mature

microRNAs (5):
- mmu-miR-124-3p
- mmu-miR-134-5p
- mmu-miR-146a-5p
- mmu-miR-155-5p
- mmu-miR-362-5p

microRNA set: GO0031265 cd95 death inducing signaling complex
